Cerebral atrophy
Homo sapiens, DisGeNET, curated associations

UMLS: C0235946
Class: Disease or Syndrome

Associated genes (4):
- RARS1 (arginyl-tRNA synthetase 1): score 0.31; GENOMICS_ENGLAND; 1 papers
- PCYT2 (phosphate cytidylyltransferase 2, ethanolamine): score 0.30; GENOMICS_ENGLAND; 2 papers
- SLC5A6 (solute carrier family 5 member 6): score 0.30; GENOMICS_ENGLAND; 1 papers
- PIGU (phosphatidylinositol glycan anchor biosynthesis class U): score 0.30; GENOMICS_ENGLAND; 1 papers
